mitochondrial complex IV deficiency, nuclear type 3
Homo sapiens, GenCC gene-disease validity submissions

Identifier: MONDO:0033635

Genes (1):
- COX10 (cytochrome c oxidase assembly factor heme A:farnesyltransferase COX10): strong (autosomal recessive, Labcorp Genetics (formerly Invitae)) PMID:10767350 PMID:12928484; definitive (autosomal recessive, G2P) PMID:10767350 PMID:12928484; definitive (autosomal recessive, Natera)
